Organism: Xenopus laevis
Source: Gene Ontology annotations
Aspect: biological process
Evidence codes: IEA electronic annotation

Genes annotated directly: acts upstream of or within, IEA (13):
ppox.L, hmbs.L, urod.L, alas2.S, uros.S, alad.L, alad.S, hmbs.2.S, alas1.L, alas1.S, alas2.L, urod.S, uros.L

GO term: obsolete protoporphyrinogen IX biosynthetic process
OBSOLETE. The chemical reactions and pathways resulting in the formation of protoporphyrinogen IX.
Identifier: GO:0006782
Synonyms: protoporphyrinogen IX anabolism; protoporphyrinogen IX biosynthesis; protoporphyrinogen IX formation; protoporphyrinogen IX synthesis
